# Formin, diaphanous autoregulatory (DAD) domain

Organism: Homo sapiens
Source: Harmonizome dataset InterPro Predicted Protein Domain Annotations
Set type: protein domain
Association: protein-protein domain associations by sequence similarity to domain signatures
Measurement: association by computational motif search

Genes (8):
DAAM1, DIAPH2, FMNL2, FMNL1, DIAPH1, DIAPH3, DAAM2, FHOD3

Link: https://www.ebi.ac.uk/interpro/entry/IPR014767
